Set: DNA demethylation (GO:0080111)
Species: Danio rerio
Database: FishEnrichr library GO Biological Process GeneRIF Predicted zscore
Set type: genes predicted for the term from their co-expression with genes already linked to it

Genes (47):
pth4 en1a dkc1 LOC100149700 smad5 dpy30 nr4a3 cenpw cnot8 aurka hdac1 elavl2 zgc:162025 med10 ube2ib pbx4 eomesa ifng1r ruvbl1 ptmab her8a desi2 ccndx vamp2 snw1
ccne1 apela dbx1b cyp19a1a pth1a bmb chn1 plk1 cxcr2 cdk2 dazl pak1 pias4a kiss2 aurkb larp7 fgf23 pax3b mespba get1 grip2a selenoh
